H3-H4 histone complex chaperone activity
Bos taurus, Gene Ontology annotations

A histone chaperone that carries a H3-H4 histone complex.

Identifier: GO:0000510
Synonyms: H3-H4 histone carrier activity
Parent terms: is a histone chaperone activity
Child terms with annotated genes: ATP-dependent H3-H4 histone complex chaperone activity (1)
Aspect: molecular function
Evidence codes: IBA biological aspect of ancestor

Genes annotated directly (1):
- CHAF1A (chromatin assembly factor 1 subunit A): enables, IBA

Further genes annotated to more specific terms (1):
- DAXX (death domain associated protein)
